# PMC9160255-41467 2022 30710 MOESM4 ESM.xlsx-AR Specific Regulated genes-ENSEMBL AR

Organism: Homo sapiens
Source: Enrichr library Rummagene transcription factors
Set type: gene sets mined from supplementary tables of open-access papers
Resource: https://rummagene.com/

Genes (661):
AASDH, ABCA1, ABLIM2, ACOX3, ACTBL2, ADAMTS19, ADARB1, ADCY8, ADO, ADRA2A, ADRA2C, AIF1L, AKAP11, AKAP8L, ALCAM, ALPG, ALPI, ALPP, ALS2, ANK1, ANK3, ANKDD1A, ANKRD13B, ANKRD31, ANKRD33B,
ANKS1B, APOD, APP, AREG, ARHGAP10, ARHGAP6, ARHGEF26, ARHGEF3, ARID5B, ARL4A, ARPP21, ARTN, ATCAY, ATOH1, ATOSA, ATP11A, ATP2B2, ATP9A, ATP9B, ATPAF1, AXIN2, B4GALT6, BAAT, BCL2L1, BCL9,
BEND5, BIN1, BMPR1B, BRINP1, BTC, BTN2A1, BTN2A2, BTN2A3P, CABS1, CACNA1C, CACNA1H, CACNA2D1, CACNA2D2, CACNB2, CADM1, CADM2, CALB1, CAMK1G, CAMK2B, CAMK4, CAPN13, CAPN2, CASZ1, CATSPER4, CCDC40,
CCDC68, CCDC93, CCND1, CCSER1, CD9, CDH4, CDK14, CDS2, CELF2, CELF4, CELSR1, CERS4, CFAP91, CGN, CHD3, CHRM3, CHRNA4, CHST9, CIPC, CLDN18, CLIP3, CLMN, CLYBL, CNGB3, CNNM1,
CNNM2, CNPY1, CNTN3, CNTNAP5, COG2, COL18A1, COL23A1, COL25A1, CPXM1, CRB2, CSMD1, CSMD3, CSNK2A1, CSNK2A3, CTCFL, CTNNB1, CUX1, CXCL12, CXXC4, DACT2, DAG1, DCLK2, DDR1, DDX18, DENND2B,
DENND4C, DIAPH3, DIP2C, DMBX1, DMRT1, DMXL1, DNAH5, DNMT3A, DOCK9, DPF1, DPF3, DPH6, DPP10, DPP6, DROSHA, DSC3, DUSP4, DUSP5, DYDC2, ECHDC3, EDAR, EDARADD, EFHD1, EGLN3, EGR2,
EHHADH, EHMT1, ELAVL2, ELAVL4, ELOVL7, ENTREP2, EPB41L5, EPHA4, EPHA7, EPHB3, ERBB2, ERC2, ESRRG, ESYT2, EVA1C, EXOC8, F2R, F3, F7, FAM174B, FAM229A, FAM89A, FBLN5, FBXL17, FBXL5,
FBXO32, FBXO36, FEM1B, FEM1C, FGD4, FGF1, FHIT, FIGN, FKBP5, FMN2, FMNL2, FOXF1, FOXG1, FOXL1, FOXN1, FOXO3, FOXP1, FOXQ1, FPGT-TNNI3K, FREM2, FRY, FSHR, FZD7, GABRG3, GAL,
GALNT14, GALNT18, GAS6, GATA6, GGT6, GJA3, GJB6, GLI2, GLT6D1, GLUL, GM2A, GPRIN3, GRB7, GREB1L, GRHL1, GRHL2, GRID2, GRM2, GRM7, GSE1, GSTO2, GTF2I, GTF2IRD1, H3-3A, H3-5,
HACE1, HDC, HEPACAM2, HGSNAT, HIF3A, HIP1, HIPK2, HLF, HLX, HMCES, HOMER1, HOPX, HOXB4, HPS3, HPX, HS3ST5, HS6ST1, ICA1L, ICOSLG, IER5, IFT88, IGF1, IL17RA, IL22RA1, IL6R,
IMPG2, INSIG1, INTS3, INTS6, IPCEF1, IQCJ-SCHIP1, IQGAP2, IQUB, IRAK1BP1, IRF6, IRS2, IRX4, ISL1, ISM1, ISX, ITGA1, ITIH5, IYD, JMY, KALRN, KCNA4, KCNB1, KCNH7, KCNK1, KCNK9,
KCNMB2, KCNQ4, KCNT1, KCTD12, KCTD16, KCTD3, KDM4B, KDR, KIAA0408, KIAA0825, KIAA1217, KIF26B, KLF12, KLF15, KLF7, KLF8, KLHL24, KLHL25, KLHL38, KLK5, KNG1, KRT10, KRT71, KRT80, KRTAP5-10,
KRTAP5-2, KRTAP5-7, LAMP5, LBH, LGALS3, LGALS8, LHCGR, LHX4, LIMD1, LIN28B, LINGO2, LMO7, LMOD2, LNX2, LONRF2, LPAR3, LPP, LRRC27, LRRC3, LRRC55, LRRTM3, LSAMP, LY6H, MACIR, MAGI1,
MAGI3, MAL2, MAML3, MAP10, MAP3K9, MAPK3, MARCHF1, MARCHF6, MARK1, MBOAT1, MC5R, MEIS1, MEIS3, MEIS3P1, MEIS3P2, MERTK, MEX3C, MINK1, MLLT6, MLXIP, MN1, MOB2, MOGAT2, MOV10L1, MPDZ,
MSI2, MSRB3, MTUS2, MUC20, MVB12B, MYH10, MYLIP, MYLK, MYLK3, MYO16, NCOA2, NDN, NECAB1, NEDD4L, NEK10, NEK5, NETO1, NFAM1, NFIB, NHLRC2, NKAIN3, NLGN1, NLRC3, NOS1, NPAS3,
NPR1, NPTN, NPY2R, NR2F1, NR2F2, NRARP, NREP, NRG3, NRXN1, NRXN3, NSMF, NTF3, NTN4, NTPCR, NTRK3, NUDT12, NUDT14, NUDT5, NUDT9, NUFIP1, NXN, NYNRIN, ODC1, ODF1, OLIG2,
ONECUT3, OPRK1, OPRL1, OR13G1, OTOGL, PABIR1, PAK3, PANK1, PARD3B, PARD6B, PARP1, PARP12, PARVB, PASK, PAX6, PBX1, PCBD1, PCDH7, PCDHA4, PCDHB2, PCID2, PCLO, PCSK6, PCYT1A, PDE10A,
PDE3A, PDE6A, PDE9A, PDGFA, PDSS2, PECR, PERP, PEX5L, PGAP1, PGBD5, PHF8, PHLDB3, PIAS1, PICK1, PITX1, PJA2, PLA2G4E, PLAGL2, PLB1, PLCB1, PLEKHA6, PLEKHB1, PLEKHG1, PLXNA2, PLXNA4,
PNMA1, POLN, POMT2, PPP1R12A, PPP1R12B, PPP1R14C, PPP1R9A, PPP2R2A, PPP3CA, PPP4R2, PRICKLE2, PRKAR2B, PROSER2, PRR22, PRSS22, PRUNE2, PTCHD4, PTEN, PTGER4, PTH2R, PTPN13, PTPRK, PTPRR, PTPRT, PTPRU,
PYGB, RAB3B, RALGPS2, RALYL, RASD2, RASEF, RASGEF1C, RASGRF2, RASL11A, RASSF9, RBFOX1, RBFOX3, RBP1, RCBTB1, RFC5, RFX6, RGMB, RGS12, RGS5, RGS7BP, RHOU, RNF114, RNF223, RNF38, RPRD1B,
RS1, RSPO3, RTN4IP1, RYBP, RYR2, SALL3, SCD, SCG5, SDCBP2, SDK1, SECISBP2L, SEMA3C, SEMA6C, SEMA6D, SERPINB2, SERPINB9, SERTM1, SESN1, SETBP1, SETDB2, SEZ6L, SFMBT2, SGPL1, SH3BP4, SH3RF1,
SHANK2, SHROOM3, SIK1, SIPA1L1, SIPA1L2, SLC10A1, SLC1A2, SLC22A23, SLC22A3, SLC35F3, SLC39A10, SLC6A19, SLC7A3, SMAD2, SMARCA2, SMOC1, SMOC2, SNTB1, SORCS2, SOX11, SOX2, SOX5, SPATA13, SPATC1L, SPHKAP,
SPON1, SPRY2, SPRY4, SPSB1, SRGAP1, SSBP2, ST6GALNAC5, ST8SIA6, STK24, STOML3, STXBP5L, SUFU, SV2C, SYCP1, SYN3, SYNDIG1, SYNPO, SYNPO2, SYT10, SYT2, SYTL4, TAC1, TANC1, TBX3, TC2N,
TCP11L2, TFAP2C, TFDP2, THPO, THSD4, TIPARP, TLE3, TLE4, TMEM114, TMEM120B, TNNI3K, TOP2B, TP53BP2, TPD52, TPO, TRANK1, TRIB1, TRIM2, TRIM43, TRIM43B, TRIM49, TRIM49B, TRIM49C, TRIM49D1, TRIM49D2,
TRIM51, TRIM51G, TRIM58, TRIM64, TRIM64B, TRIM64C, TRIM77, TRPM1, TRPM3, TSGA10, TSHZ2, TSHZ3, TSPYL2, TSPYL4, TSPYL5, TTC39B, TUSC1, TYRO3, UBE2E2, UBE2H, UCP1, UGT8, ULK2, UNC13C, UNCX,
UTRN, UXS1, VSTM2L, WBP1L, WDFY2, WDR72, WNT4, WSCD2, WT1, XXYLT1, YWHAQ, ZBTB10, ZBTB16, ZBTB18, ZBTB20, ZBTB38, ZFP14, ZFYVE16, ZHX2, ZIC5, ZMYM3, ZMYND11, ZNF189, ZNF250, ZNF385B,
ZNF483, ZNF518B, ZNF532, ZNF541, ZNF644, ZNF670, ZNF704, ZSCAN5A, ZSCAN5B, ZSCAN5C, ZSCAN5DP

Study: PMC9160255
